# joro toxin

Organism: Homo sapiens
Source: Probes & Drugs

Targets (5):
- GRIA1 (glutamate ionotropic receptor AMPA type subunit 1): blocker; cellular pActivity 7.4
- GRIA3 (glutamate ionotropic receptor AMPA type subunit 3): blocker; cellular pActivity 7.52
- GRIA4 (glutamate ionotropic receptor AMPA type subunit 4): blocker
- GRIK1 (glutamate ionotropic receptor kainate type subunit 1): cellular pActivity 7.72
- GRIN2A (glutamate ionotropic receptor NMDA type subunit 2A): cellular pActivity 5.77
